# cell-cell junction maintenance

Organism: Caenorhabditis elegans
Source: Gene Ontology annotations
Aspect: biological process
Evidence codes: IBA biological aspect of ancestor; IMP mutant phenotype

The maintenance of junctions between cells.

Genes annotated directly (2):
- C06B8.7 (SRCR domain-containing protein): involved in, IBA
- vab-19 (ANK_REP_REGION domain-containing protein): involved in, IMP PMID:14534136

Further genes annotated to more specific terms (2):
- ulp-2 (Ubiquitin-like protease 2;Ubiquitin-like protease family profile domain-containing protein)
- afd-1 (Afadin;FHA domain-containing protein;PDZ domain-containing protein)

Identifier: GO:0045217
Synonyms: intercellular junction maintenance
Parent terms: is a cell junction maintenance; is a cell-cell junction organization
Child terms with annotated genes: adherens junction maintenance (2)
